tubular vacuole morphology during vegetative growth
Schizosaccharomyces pombe, PomBase single-locus phenotype annotations

A cell phenotype observed in the vegetative growth phase of the life cycle in which vacuoles tubule-shaped.

Identifier: FYPO:0006784
Synonyms: tubular-shaped vacuoles during vegetative growth
Parent terms: is a abnormal vacuolar morphology during vegetative growth

Genes whose perturbation gives this phenotype (3):
- atg8 (autophagy-associated protein Atg8): atg8delta (deletion, microscopy) PMID:30451685
- hfl1 (transporter Hfl1): hfl1delta386-409 (partial_amino_acid_deletion, Not assayed or wild type, microscopy) PMID:30451685; hfl1delta (deletion, microscopy) PMID:30451685; hfl1-1-317 (partial_amino_acid_deletion, Not assayed or wild type, microscopy) PMID:30451685; 4 more
- vps1 (dynamin family protein Vps1): vps1+ (wild_type, Overexpression, microscopy) PMID:19643199
